# telomerase RNA localization to Cajal body

Organism: Mus musculus
Source: Gene Ontology annotations
Aspect: biological process
Evidence codes: IEA electronic annotation; ISO sequence orthology

A process in which telomerase RNA (TERC) is transported to, or maintained in, a Cajal body.

Genes annotated directly (1):
- Wrap53 (WD repeat containing, antisense to Trp53): involved in, IEA; ISO

Identifier: GO:0090671
Parent terms: is a RNA localization to Cajal body; is a telomerase RNA localization
